Organism: Saccharomyces cerevisiae S288C
Source: Gene Ontology annotations
Aspect: molecular function
Evidence codes: IEA electronic annotation

Genes annotated directly (3):
- MDH1: enables, IEA
- MDH2: enables, IEA
- MDH3: enables, IEA

Further genes annotated to more specific terms (1):
MAE1

GO term: malate dehydrogenase activity
Catalysis of the reversible conversion of pyruvate or oxaloacetate to malate.
Identifier: GO:0016615
Parent terms: is a oxidoreductase activity, acting on CH-OH group of donors
Child terms with annotated genes: malic enzyme activity (1); L-malate dehydrogenase (NAD+) activity (4)
